Gene list: TG(16:0/20:3n6/20:0)
Species: Homo sapiens
Database: Harmonizome dataset HMDB Metabolites of Enzymes
Link: http://www.hmdb.ca/metabolites/HMDB44335
Set type: metabolite
Association: protein-metabolite associations by manual literature curation
Measurement: association by literature curation

Genes (34):
- APOA1 (apolipoprotein A1)
- APOA4 (apolipoprotein A4)
- APOA5 (apolipoprotein A5)
- APOB (apolipoprotein B)
- APOC3 (apolipoprotein C3)
- APOE (apolipoprotein E)
- CD36 (CD36 molecule (CD36 blood group))
- CEL (carboxyl ester lipase)
- CES1 (carboxylesterase 1)
- CETP (cholesteryl ester transfer protein)
- CPT1A (carnitine palmitoyltransferase 1A)
- CPT1B (carnitine palmitoyltransferase 1B)
- CPT2 (carnitine palmitoyltransferase 2)
- DGAT1 (diacylglycerol O-acyltransferase 1)
- DGAT2 (diacylglycerol O-acyltransferase 2)
- LIPA (lipase A, lysosomal acid type)
- LIPC (lipase C, hepatic type)
- LIPE (lipase E, hormone sensitive type)
- LIPF (lipase F, gastric type)
- LIPG (lipase G, endothelial type)
- LPL (lipoprotein lipase)
- MGLL (monoglyceride lipase)
- MOGAT1 (monoacylglycerol O-acyltransferase 1)
- MOGAT2 (monoacylglycerol O-acyltransferase 2)
- MOGAT3 (monoacylglycerol O-acyltransferase 3)
- MTTP (microsomal triglyceride transfer protein)
- P4HB (prolyl 4-hydroxylase subunit beta)
- PLB1 (phospholipase B1)
- PNLIP (pancreatic lipase)
- PNLIPRP1 (pancreatic lipase related protein 1)
- PNLIPRP2 (pancreatic lipase related protein 2 (gene/pseudogene))
- PNPLA3 (patatin like domain 3, 1-acylglycerol-3-phosphate O-acyltransferase)
- PNPLA4 (patatin like domain 4, phospholipase and triacylglycerol lipase)
- SLC27A1 (solute carrier family 27 member 1)
